Relations of Homo sapiens KLRC3 in MSigDB transcription factor motif sets, through Pathway Commons

KLRC3 has its expression controlled by ETS2; HMGA1; HOXA9; MEIS1.